Set: IRF9
Species: Homo sapiens
Database: Harmonizome dataset JASPAR Predicted Human Transcription Factor Targets 2025
Description: interferon regulatory factor 9.  (NCBI Entrez Gene Database, 10379)
Link: https://ncbi.nlm.nih.gov/gene/10379
Set type: transcription factor
Association: target gene-transcription factor associations predicted using known transcription factor binding site motifs
Measurement: association by computational motif search

Genes (2500):
H4C15, PCGF3, H3C7, ISY1-RAB43, SPDYE8, LILRB1, CLEC1A, SH3BGRL, BANP, PSMA7, EDNRB, H2BC4, REG4, PIGBOS1, FAR2, CGN, HMSD, COL15A1, ACP7, MRPL4, GPHN, PIGB, ZNF783, ZNF484, CCNB3,
ZNF564, FAM47C, UGT2B17, VWC2, RPL5, KRR1, ZIM3, PRAMEF13, PRAMEF14, WDR70, USP26, SLC35G1, SSR3, ZBTB35, MORN3, OPN1MW3, FANCM, MEIG1, RAB27A, LPO, ZDHHC11B, H2AC11, HMGN5, IL5RA, ALAS2,
NQO1, H2BC5, SCML1, EMC4, ADAMTSL1, IDS, PROM1, FOLH1, MED20, SPDYE12, PDCD2L, ZNF92, BEND2, STK36, ETFDH, CAMSAP3, TAF4B, RTP4, PSMA2, MRPL32, TNFRSF10B, YOD1, KBTBD12, ANTXR2, RPP30,
COQ5, TCF7L2, KRT23, PMPCB, ANKRD37, LRIG3, PMM1, USF1, ZNF225, TRNT1, SSX7, ABCA1, LAMC2, KLF6, NTRK3, SCN1A, NSA2, ZNF726, PSPN, CARNS1, SELENOP, LCA5, RPL15, TP63, SLC9A7,
NECTIN2, DPEP2NB, HSFX4, AOAH, ZFAND2A, H2BC14, CCL5, CHD9, PDP2, MMP12, BRDT, CUTC, NFIA, SH2D3C, TVP23C-CDRT4, CDPF1, DPPA4, BARHL1, SRY, BYSL, MARK1, TBX3, MSANTD3-TMEFF1, NEGR1, SPDYE11,
RNF25, BFAR, PARN, C4BPA, SEPSECS, PI4K2B, GZMK, TRIM43B, RASAL2, TBX15, PKIG, ALDH3A2, PRIMPOL, BUB1, RPS4X, RIC8B, C1GALT1C1, ARTN, ZNF207, PAX1, FMR1, GRK3, CMPK2, APH1A, NPL,
BROX, P2RX3, GNRHR, SLCO1C1, NCKAP5, ZNRF2, VAMP7, TMEM202, ITLN1, RAB43, L1TD1, GLRA3, TRIM16, TNFSF10, COA6, MRPS23, SPINT2, LY6E, BABAM1, SYCP2L, PRDM1, NR4A1, GJD3, WFDC11, OMD,
CCL14, GSC, ALPK1, TMED10, BTN2A2, PLXNA3, PGA4, PGA5, GORAB, SLAMF7, MPZ, RNF146, STAG2, GTF2H1, PTRH2, CD1E, NUP107, NEB, RBM41, SC5D, MED25, MAML2, BMP3, FLG2, PEX12,
TYRO3, SPDYE17, NOS1AP, DHX38, NCAM1, HTR3D, PUF60, H1-6, DCTN5, PALB2, STK24, ZSCAN26, RNF19A, GDPD4, VRK1, MYRIP, TIMD4, TOGARAM1, UNC45A, NLGN4X, GPR171, YWHAB, ROPN1B, PM20D1, DAZAP2,
OR5M3, TMEM174, PPP1R3A, DROSHA, SMIM30, CDR2L, MNDA, OR4F17, SBDS, TXLNG, CDY2A, KRTAP10-7, SPARCL1, MMP28, CPLX4, DHDDS, ALDOB, HDAC2, CDY1, MGST3, GFM2, TCEAL6, HSPBAP1, MOV10L1, ZCCHC13,
ARHGAP19, LINGO2, SLC35H1, IFNL2, CSTF1, PPIAL4E, RNLS, CHST11, TNFSF18, NOC3L, SCYGR6, TSPY10, PLXNC1, ZNF547, PALS1, SLC39A13-AS1, RBM43, LINC02762, CCNB1IP1, ELAVL2, IFITM2, RAB10, IFIT1, SLC23A1, PRDM9,
ZNF30, SEC23B, ZSCAN5B, DCLRE1C, RBMY1F, RBMY1E, RBMY1D, ZFP14, GATD3, MS4A3, CLEC1B, FA2H, YPEL1, GOT1L1, FAM47B, PARP14, BCAS3, ANKRD61, TMEM268, PNPO, PKN2, IL18RAP, AFM, ITPR3, GDI2,
SLC25A31, CASC3, BCS1L, M1AP, R3HCC1, RBAK-RBAKDN, NFKBIZ, TMEM39B, ADAM29, GPR34, CCDC77, KDM5A, UBL7, TJP2, H3Y2, CRBN, LUZP4, ANTXR1, NOTCH1, KIAA0232, DLGAP5, CHRNA6, TRAF1, SNAPC1, TRIM2,
PDPK1, THOP1, AFDN, TMEM106B, FEM1C, CD36, MIA3, RELA, RBSN, SEM1, MRPL44, IL1R2, ZNF670, PI4KB, SNRNP27, TGM3, ABCC6, RPS6KB1, TUBD1, ZNF675, MRPL39, PSMB1, MCM8, TAX1BP1, GLB1L3,
MBTD1, KRT24, PSMD4, ZCCHC3, AXDND1, TAF11L14, SMIM19, VTA1, IFNK, KIF5C, KRT5, ABCG2, GALNT3, PCDHGB3, NDUFA9, AKAP3, STAT2, STOX1, PPP6R3, PRR3, ETV5, MYOF, RPTOR, POLK, ZFYVE1,
RAB23, PIK3C2G, RHOJ, CCN4, DNPEP, NUDCD2, ADGRB3, SSX3, RERG, SPRR2E, TUBB8, MOBP, DNAAF6, SFTA2, PCDH17, TLN1, CREB3L4, NIBAN3, POLR2E, GCA, DPP6, CHAMP1, INSIG1, SPA17, HIP1R,
HOXD3, AZIN2, NUBP2, CILK1, MED6, TP53BP1, CLDN10, LDHA, ZNF91, TNFRSF13B, OR8G1, SNRNP35, GATB, FPGT-TNNI3K, POU4F1, BHLHE41, LBR, GTF2IRD2B, CORO7-PAM16, ACCSL, RGS9BP, VSNL1, KPNA2, TERB2, CZIB,
CACNB3, CMTR2, TSPO, PRL, PCDH10, AKNA, HECTD4, MTRES1, MRPL1, MRS2, PCDHA8, ZNRF1, RBM8A, TLCD5, PDE1A, BRMS1L, CCDC175, FTCDNL1, SLCO1B1, CRKL, AKR1B10, CLPSL1, E4F1, OR52N1, RDM1,
ZSCAN25, ERH, PITRM1, MARK2, MEI4, SLC6A20, MRPL13, CCDC90B, CDK16, TSPAN19, TMLHE, COX4I1, IGFLR1, DNAJB14, SUPT6H, DKK4, ZNF674, SNX27, TMTC2, FGA, F12, TMEM102, SH3BP5L, PCDHGC3, ABCA10,
SECTM1, FBP1, KRT12, BEST4, PTER, SERPINA2, DCX, NAA35, MMACHC, HABP2, MRPS5, NFKB1, PDHX, IGSF1, IGHMBP2, MRPL21, N4BP2L2, TTC23L, SUPT20HL2, LEPROTL1, ADAMTS10, SLC35F6, CENPA, OR2T35, SMARCAL1,
CYP2U1, TGFB2, PLAAT4, MPZL2, WDR55, GNB5, EIF2S3, POLR3H, PRAMEF10, WDR49, PCDHA5, TBC1D31, SCPEP1, SDF2, MAP4K4, CT45A8, DOK2, CARD6, UBE2E1, ZCCHC10, SRGAP1, PDE4DIP, AK1, SHC1, MFAP5,
TPSB2, OR56B4, LOC102724023, ODAM, PDCL, RYBP, ZNF608, P2RY13, LPXN, MRPS10, PMEL, ZNF474, ZNF475, MAP4K2, NAPEPLD, EPGN, ZNF585A, TINAG, CTAGE15, DKKL1, GBA1, PCDHA3, ZNF880, EVA1A, RAB33B,
MPLKIP, ZNF365, NDUFA12, RFC5, OR4N4, OR4N4C, KRTAP9-6, PRSS48, CDKN1C, DTX3L, HSDL2, RPGRIP1, UBA6, MRPL24, TENT5A, VPS13C, RIC3, AP5Z1, ALDH1A1, SERPINB11, ARGFX, SYNGR3, SLC18B1, NFAT5, ERLIN2,
MICAL3, LIMK1, NOXRED1, DPPA3, PACSIN1, PARP12, OPN3, TMED7, FGF9, BET1, CLCN3, NEK1, LIG4, ABHD13, OR7C2, ESCO2, RAB26, TRPS1, KGD4, ZNF14, POLN, HAUS3, SEMA4D, MRPS33, NT5C3A,
HNRNPR, TMEM54, ARL9, BASP1, OR4P4, SNAPIN, THRAP3, ARHGEF12, SF3B4, BRIP1, CENPS-CORT, GGACT, LIPF, FGFBP2, CASP8AP2, SLC4A7, SEC14L2, DRG2, DDX18, TFF2, MTRF1, MACC1, IBTK, BORA, MZT1,
LCA5L, CHIT1, PLD3, MBIP, CABLES1, SENP1, SYTL5, GRWD1, ASB15, CDC14A, FANCD2, SHISAL2B, DMD, MAGOHB, LGALS9C, MST1R, H2BC11, ZNF791, RPS15A, NTPCR, CARD16, IRF2, COG7, RO60, SDHD,
TIMM8B, CD274, OR2M3, LHFPL2, RBM46, SGO1, GOLGA8K, C1GALT1, TMEM238, RPL28, PEX11G, LILRB4, WSCD2, SLC35F1, FAM47E-STBD1, ARMC8, PDAP1, BUD31, CD52, CEP44, NUP133, ARAF, NSUN6, ARL5B, POLRMT,
COMMD9, PSMD14, SULT1C4, FAT4, LY6G6F, COG1, KLF16, GHITM, ARPP19, SERPINB10, KRT25, PGCKA1, BRWD3, IL12RB1, FCGR2B, FCGR2C, HTR2B, FBXO4, MED23, ENPP3, RAB11A, TLR10, SPDYE16, CFAP61, FRMD4A,
OR4X1, USP33, AOC1, PCDHGA5, BPNT1, KRTAP22-2, RBM20, TAS2R10, VIL1, PRMT6, TNIK, ISCA2, ASCL3, NMBR, STXBP1, NIBAN2, EIF3C, NUP62CL, PRSS21, VAMP8, NKX6-1, NDUFS4, ATAD2, SKAP2, H2AC14,
EEF1G, KCTD16, YIPF5, RCC2, OR8U1, ATXN7L3B, SCGB3A2, UCHL5, EIF3A, CDX2, AP5S1, IL4I1, RNF207, SULT1A2, FOXN3, KLK10, ASIC5, SSX2, ZNF394, CSNK2A2, CCDC141, PYDC1, ZNF48, NXPH2, IMPG2,
TMEM214, MDN1, TMEM168, PTMS, WDR89, PCDHA13, SPATA16, ZNF517, SPINK1, CD200, ANGPTL1, SNRPE, LMO3, CCL20, LIPI, EXTL2, SLC30A7, TIA1, PPARGC1A, EBF1, STT3A, FAM229B, MIPEP, FANCI, GPR149,
LRRTM3, ZBTB24, MOCS1, MEOX1, GPR12, ACOX3, SNX12, ESF1, TRPC6, TXNL4B, ATP8A1, KPNA5, CATSPERG, HDGFL1, RFTN2, STAT1, COMMD3-BMI1, OR10G4, NRN1, LDAH, RFLNB, ZNF404, TM2D1, NPIPB13, SPATA24,
TMEM41A, ZNF189, MRPL50, ZNF681, DBF4, ERBB2, PTPN21, FAM151B, EXD2, BLOC1S2, NOD2, TSTD1, BCR, TMCC2, MXRA8, TYW1, EXTL3, STEAP2, CD9, FASTKD5, HHLA2, PEX39, ALDH1L1, SLC18A1, HMMR,
GRAMD1A, TRAT1, DCAF8L2, TMPRSS11A, PROC, TCN1, ENTPD1, FGF14, CCDC159, CIROZ, HPS5, CD160, SELENOF, CXCL1, LYRM1, OTX2, HAO1, IFT172, ST3GAL6, DAOA, TIRAP, MLH3, CSNK1G1, PAX4, PPP1R2,
MTBP, RPL23A, GYPC, CBLN2, VPS72, SERINC4, AGMO, PPP1R11, PPP1R9B, OR1B1, CIRBP, GRAP2, ZNF836, COX15, AIMP1, PGGHG, ZNF699, GTF2A1, DDX3X, SIGLECL1, SLC4A5, RHOU, CCDC148, CENPVL1, VPS54,
SURF6, ARL11, OR4F29, OR4F21, OR4F16, TRPC4AP, IL6, LIPH, FNDC1, CEP192, CRISP1, METAP1, RRS1, PNISR, OR4D11, IZUMO1, FBXO40, PCDHGA3, SERINC1, PIGV, SPNS1, SMCO1, MYL12B, SHOC2, RSPRY1,
PSME3IP1, SPATA12, DEFB119, ENTREP1, NOPCHAP1, STYK1, OR12D1, LONRF3, INSL6, RXFP3, ZNF816-ZNF321P, ZNF816, CHMP4B, IYD, CRCP, RIN2, SSX5, EIF3K, MAP4K1, OR52H1, KIAA0319, COX7B2, ZNF251, NAB1, FIBIN,
PRRG3, PTGES3, PSMG4, TJP3, CD40LG, ALDH16A1, ZNF99, RPS4Y2, PACS2, CCDC32, CWF19L2, MAJIN, IFI27L2, GRIA4, BMP5, CLCN7, NUP54, AHCY, SPRR2A, EMC1, CNTNAP5, FIS1, IQCF3, PDE1B, FUT9,
OBI1, MTRF1L, TCP11X1, DEFA4, TENT5D, IFIH1, EIF4ENIF1, ARL15, PDE12, TBC1D19, LAP3, ALG5, OR4N2, IGFBP5, FAM156A, MCMBP, SEC23IP, ZBTB6, MON2, COL26A1, MKRN3, OR5K3, ZNF548, SENP8, CREB1,
FAM246C, ADGRG7, ADGB, BRINP2, ZCCHC8, ZC3HAV1, CRIPTO3, MRPS14, RUNX1T1, ZBTB41, EDC3, POLH, SNX5, ACYP1, OCLN, SAGE1, MPP4, SPOPL, ATRX, ARF6, BHLHE40, KLHL24, ZNF883, RPL3L, SLC35A5,
A4GNT, NAA16, RAB37, COL19A1, DBF4B, USO1, SOWAHA, MAN2A2, KRTAP10-11, DGKA, ANKS4B, ABCB1, HUWE1, ZNF160, TIPE2, TNFAIP8L2-SCNM1, COL25A1, EID1, MUL1, DEFA6, PPP1CB, MECP2, ZNF324, GPR142, HEPH,
MS4A6A, RRN3, SOX30, CPNE1, NPAT, PJA1, LUC7L, ACKR4, FABP9, ZNF550, NMI, RBM19, BTBD8, RAP1A, GLP2R, GSG1L2, SLC39A8, RNF43, COL22A1, VPS13B, TP53RK, LGALS3, HNRNPCL1, HNRNPCL3, PHF10,
HOXB8, CCDC169-SOHLH2, CYP4Z1, ZNF574, MRPL47, NDUFB5, CDC42EP1, ECM2, KCTD1, GNPNAT1, COMMD3, PDGFRA, ECT2L, DRC8, TUBA1A, PGAP6, PCDHA12, PSMF1, COL21A1, POTEB3, ZCWPW2, JTB, DEFB116, NDEL1, SLC24A4,
ATP9B, ZC3H13, PSMC2, BCAT1, TEK, GJA5, PAFAH1B1, CCNB1, NIP7, DNPH1, COIL, KIF20B, RAB42, DERL1, PEX26, ST18, PPM1K, ADD2, GADL1, PCDHA6, CENPF, MMGT1, RBM24, GALNT5, TRAF7,
MAB21L2, PIN4, VIT, AURKA, SLC38A1, SLC10A5, MASTL, HEPHL1, DIRAS2, SYNPO2, FAM91A1, HTR3E, EMB, DMXL2, EFCAB13, SSTR1, ZSCAN10, HEY1, GDNF, SLC39A7, NAA60, PIK3C3, GLYATL3, KRT9, AP4S1,
ERLEC1, WDR3, ZNF79, PAIP1, IRF1, PMF1-BGLAP, OR2M2, SLC37A3, OR4D5, ECM1, FAM216A, UCN2, PCDHGB2, SPMIP7, TMPO, GP2, ZNF449, IFIT5, FOXG1, MTMR6, CLASP1, CENPK, PPWD1, OR5AN1, KLRC4-KLRK1,
CNOT2, AP1AR, SHOX, PPARG, DRC11, FMO4, TRIM73, FKBP1C, FILIP1L, S100G, THSD1, PPIP5K1, GPR20, KANSL2, TRHR, BRPF3, CTAGE8, PCDHA11, FBLN5, HIPK1, AGTR2, KLHL4, MLLT10, YIF1B, LANCL1,
HNF1A, MS4A12, ZNF208, NEUROD4, ZNF311, IL20RB, SERPINA7, DNAJB4, CCDC163, TOX4, KAT6A, LMTK3, MSRA, OR4F15, NOTCH2NLB, UBE2NL, CENPC, TPGS1, PPP6R1, SLC6A5, ARRDC2, SYNE2, ZBED5, RMI1, DEFA1B,
DEFA3, DEFA1, CASD1, TMEM212, POLG2, GSDME, KCNH8, SLC6A15, NME9, MRPS35, DIO2, TMX3, CCDC102B, TMEM207, CWC27, ZNF415, OOSP4A, CHUK, BNIP2, PIGF, ABCB5, LRRC56, NOL6, TLR1, CLSTN1,
TNFSF9, FAM135A, TUBB, MDC1, CABS1, SCFD1, FIGN, ANKRD66, MTERF1, CAMK1D, AGXT, STAMBPL1, SLC9A2, GABRB1, GABRA4, RBMXL2, OR8J1, OR52E5, WFDC10A, H2AC4, LRRC2, TMEM80, AHI1, ELAC1, COL3A1,
RAB33A, CEP250, GDF5, KLHDC1, COX7B, PPM1G, OR4N5, KRTAP19-8, DHX58, TRIM26, SLC39A10, UGT3A2, APOL6, COX5A, KRTAP6-1, UBL5, FBXL12, PIAS2, HLA-C, ADA, SFTPA1, FKBP3, TAL2, SHTN1, ZNF500,
KCTD6, ZNF570, NAIP, KDM5B, CCL3, NRP2, RHEBL1, SETD4, BRWD1, ATIC, AARS2, CPPED1, CFI, ZNF750, PSMA5, KRTAP5-11, SYTL3, TRAPPC14, CHST10, LARP7, ZGRF1, NBAS, MEIOB, HEYL, CRACR2A,
XRN1, CHLSN, LASP1, CCNL1, ANAPC2, SSNA1, IGFBP6, RIGI, TLR9, HDX, CYP1B1, ADAMTS15, PATL2, B2M, GLO1, RPAIN, ARPC4-TTLL3, CNGA3, ZFP42, PTHLH, ZNF454, RNF152, PLK3, PSMD7, SMARCD1,
FUT5, GTF2I, SHFL, ATG14, GTF3C3, KLHL7, GSTCD, CNTF, LYSMD1, ZNF623, GPR42, SEC61G, MAP1LC3C, P2RY12, NOX1, CRYGA, PLA1A, EXOSC1, CUTA, IFNB1, STPG2, PEBP1, VSIG10, SEC24B, IFT122,
DIRAS3, ARL14, ZC3H7A, FEZF2, MYO10, KLHL6, FABP7, RPS4Y1, MDM2, ZYG11B, HENMT1, PPM1N, REM2, MAP2K3, FRAT1, OR1R1, PFDN4, TAF2, MDFIC2, C1QTNF9B, RPH3A, COX17, SRSF5, SDE2, HAT1,
ZFP3, HSD17B4, TSPAN18, DSPP, MRFAP1L1, DCAF1, YEATS2, SPANXA2, OR4M2B, WDR5B, ABHD17C, ANGPT1, FBXW9, MSANTD5, GPR143, IL17C, OR10A6, THBS1, SLC40A1, GARIN6, OTUD5, IFT22, AGBL2, LALBA, SRSF2,
MORN4, ZBP1, SLC16A7, KCTD3, TNR, PRSS8, AQP9, IGSF8, RPS15, FBXO46, MAPK8IP3, TRAPPC12, SLC6A4, CASP1, IER5, PXMP2, RPP38, MMAB, UTP18, BOLA1, H2AC21, PLIN4, ERCC5, PCDHB10, FPR3,
PTPRU, ODF1, TNF, NPY1R, ATP11B, FBXO48, DGCR6L, EXOC4, GOLGA6A, SLC39A5, ZNF615, UGT2A3, GPX2, CEACAM18, UTP14A, USP44, SLC8A2, IL33, DPP4, CLASRP, RAB27B, SMPD3, KHDC1, NREP, SERTAD4,
GSN, ZNF350, IL6R, TMEM167A, ERICH5, TDG, UQCC6, POLI, COL12A1, DMRTC1B, VSIG2, TBXAS1, HSPA8, PTK2, APOOL, KCNE4, RDH8, DDAH1, TCEAL2, MATK, GLIPR1, COQ8A, REP15, CXXC1, LRRC45,
RDH16, MEIKIN, PDYN, ELOVL3, TK1, APOL3, DKK2, THUMPD2, LAYN, ZNF280A, ARMH2, MBOAT4, CBR1, RUMY4, CYSLTR1, PTH2R, CYRIB, AADACL2, SLC13A4, SCYGR4, FHIP2A, LYPD4, TRPC1, ASGR2, TAS2R50,
OSER1, PIP5K1B, KRT6B, KRT6C, KRT6A, SLC26A11, OR9A2, GPATCH1, PCDHGB5, PLAC1, PADI6, NUDT8, ARSK, SKIC3, PDILT, TRIM64B, SULT1A1, CSP2, DUSP21, NKTR, HTR3C, HSD17B11, CRAMP1, SATL1, ZNF711,
UXT, UPK1B, F11R, FJX1, TSPAN8, HSFX1, MYH16, DPEP2, TAAR1, CYB5R4, PRLR, SAP30BP, RECQL5, ALKBH8, GPX6, PAPPA, AIFM3, NBPF3, IL2, PNKD, NEUROD6, SDR42E1, F9, LIN9, EN1,
CSRP2, CFAP221, ADAMTS7, ARHGAP28, GCFC2, HNRNPUL1, DEUP1, DLGAP3, OLFML1, CILP, SDC2, HEXB, ALG12, HACD3, GPR88, RNASE8, SPSB1, SEC62, HIGD1B, TMIGD1, ZNF774, OR14J1, SNAI2, NBEAL1, MCMDC2,
CYCS, HEXA, SPATA2, DUT, FBXO8, AGPAT4, CCT8, FOLR2, PHYHIP, CORO6, ZMYM1, ZMYM6, IRAK1BP1, NOL9, DSN1, ARPC3, SNX8, STRADB, ARMH3, CFAP47, DFFB, FAM111A, SIX1, CLDN25, SLC26A7,
ELOF1, TBR1, DNAJC16, CASP9, SLC36A1, PISD, ZC3H15, LEF1, SF3A3, NKAIN4, CYFIP2, PTCH1, RHBG, JPT2, PTCD1, ATP5MF, ATP5MF-PTCD1, NFE2L3, PSMD6, BTBD16, PPP2R5E, MUC7, BOD1, WBP2NL, KLRF2,
CEP290, TMTC3, VIPR1, PARP15, OCM, CD48, KRT78, JAM3, RPS8, PCSK1N, FAM117A, KAT7, PCDH15, OR52W1, CNTN3, LEAP2, HNRNPH3, CNGB3, ZMAT5, LAPTM5, SEC11C, ZNF253, TMBIM1, DRAM1, TIMM8A,
PEMT, EMC3, INKA2, PDE4A, RMP64, SPAG16, FAM90A17, FAM90A16, FAM90A9, FAM90A8, FAM90A18, NFE2, COPZ1, SCIMP, CBLL1, SLC25A30, RARA, PSMD2, CPAMD8, SOX12, XKR8, SLC30A5, KHDRBS1, NOX3, TMEM200B,
MTIF3, ATG2B, USP6, VIPR2, NPIPB3, NPIPB4, DRC5, SRSF4, FAM178B, SIN3A, ZBTB26, GBP4, ZNG1F, KRT2, THAP9, CWC25, TMEM176B, GTF2F1, CCDC88B, PDCD2, NPIPB7, PELP1, TRPV4, NYX, ZDHHC23,
CD300LG, ADGRB1, CDK10, CYP2J2, SPRYD4, CDK2, MSS51, SIDT1, LRRC28, ACOT1, ATRAID, DAAM2, ZNF154, PRPS1L1, MED30, DHX36, ZNF382, IGLL5, NOP2, TTBK1, ESYT3, LIPN, SPATC1, PHYH, RNASEH2B,
ETS2, KRTAP6-2, BPIFC, NUBPL, POT1, PCDHA7, FAM221A, SLC41A2, JDP2, NR1I2, MS4A18, DBR1, EFCAB14, TMEM69, AEN, RIMS1, TAF1C, DUSP18, FOXI1, CCDC80, AIFM2, ACOT12, ADM, SRARP, PARL,
SETX, PARK7, SLC71A2, ARIH2, TSHB, PSMC5, RPTN, TMEM244, PPL, EDN1, CMAS, ARMCX5, ASB11, ETNK1, FNBP4, MAGEB3, UGT2B10, VCPKMT, ZNF488, CYP7A1, KCNG4, NR2C2, LPL, LRRIQ3, FPGT,
STAU2, STAP2, EYS, FRRS1, TRIM42, LRRFIP2, ULK4, SCGB1A1, EXOSC9, LRRC1, SPATA31C1, EFCAB7, HRNR, ZNF451, KASH5, SPTLC1, PLGLB1, UQCC4, MLPH, SDR42E2, CD59, ASB9, GCDH, POU3F4, SGK3,
EIF1AD, SLCO1B3-SLCO1B7, UPK3BL1, RPS21-DT, OR10D3, TIMM44, NDUFAF5, OR2J1, DIABLO, TLX3, CENPH, AP3M1, UGT2B28, TMEM165, KRTAP1-3, CDC5L, NR5A1, IL12A, TUBG1, ZNF786, SLC49A3, CCND2, TTC17, IFNA1, PPP1R26,
INPP4A, GABRG1, PRR15L, MED4, OR52A5, RNF138, DEFB132, SEC24C, PYGO2, RRP8, ILK, OR4Q2, PSD4, ZNF444, PSMB9, TNFRSF19, PDIA3, CALHM5, GSK3B, BUB1B-PAK6, RABL2A, ARL13A, LIPC, SLC52A1, FCGRT,
MKKS, SKP1, COL6A3, CWF19L1, PRR32, ENKUR, PHF14, PRAMEF8, THOC2, TNKS2, FBXL4, CDC16, RAB29, CFAP299, ATP6V0A2, ABHD16A, ZNF229, TMEM62, PPIE, TARDBP, KMT5C, SPACA3, AASS, KCNH4, ATF6,
H2AC25, H2BC26, TENT2, CCND3, ZNF737, OR4D9, FXR1, SLC25A40, TFPI2, SMYD5, PTPRB, SPIRE2, CLN5, SRGN, FLAD1, GML, GLYATL1B, HS2ST1, CXCR5, KCNJ2, GOT2, NEU3, IL22, SLC43A2, NT5E,
IFNG, TDRD6, SLC30A10, MIOS, HSD3B2, TUBB8B, LAMA2, DYRK1B, CLEC4A, KRTAP15-1, CAPZA2, NXF2B, GON4L, GANC, SYT12, MSI2, ZNF428, ELAC2, SPEM3, SLC1A4, TUBB2B, ANKIB1, DMAC1, RTL4, CACNA1C,
PEX7, ADSS2, SCPPPQ1, NACA2, MAFF, ZNF235, DYNLT5, DNAH9, OR7A5, OR7C1, H2AB2, DCPS, HOXA3, SPRR2F, YY2, HRH4, PCDHGB1, SLC13A1, CLINT1, TBCK, TRPC4, FABP5, OR6T1, PLCXD2, GPHB5,
SFPQ, OR52N2, PTP4A1, FOXN2, PGM1, MYL1, WFDC2, RAP1B, ZBTB8B, QRSL1, RTN4IP1, DHRS3, PPIL3, SLC25A11, ZNF322, ZC3H4, CTSK, CT47C1, CCNC, ANKRD34C, MBD1, SPRY3, MEF2B, BORCS8-MEF2B, RFPL4AL1,
TAS2R38, UTP6, CAPN3, TGM7, ZNF385B, PGA3, OR8G3, ORMDL2, DEFB108B, ATP2A3, VTI1B, MFSD11, FXYD4, MDGA1, STAP1, DGAT2L6, RNF139, KCTD15, PLK4, SH3D19, MAST4, LURAP1L, C3AR1, RHOXF1, H2BC21,
CSTPP1, ZNF841, ZNF432, PARP16, CDKL4, ACVR2A, PCDHGA6, MZT2B, ESPL1, EIF4A2, NANP, CWC15, PRIM2, NUP98, PGAP2, RPF1, OR5B12, WDR4, NDUFV3, SMAP2, PWWP3B, SEC22B, TAFA2, SLC34A1, KRT1,
MRPS16, PAIP2, KIFC3, TLE6, FASTKD1, LYPLA1, ACTL8, BMX, DHX34, OTOP3, LRRN4, MACROH2A2, TSPAN9, LSM5, AVL9, TAF13, GNRH2, CA13, HFE, BTF3L4, SLC39A2, H2BC17, IFNL1, NENF, EML6,
CLDND1, PTDSS1, MTERF3, C1QTNF3, SUCNR1, PIH1D1, RDH11, UCP2, NMD3, SENP7, ATP1A2, HSPB7, F2RL2, PF4V1, PYDC5, ASXL2, FAM13C, ZNF292, MED19, MIER3, CFC1, ZNF611, EIF4A3, NUDT3, FPR1,
SARNP, PSMD8, SAMD8, MS4A15, FOSL2, RND3, RNF212B, ZNF385D, WNT16, RASSF9, LRRC31, MKRN2, CENPW, NOB1, PRR23D2, SEMG1, ISG20L2, OXSM, LHX6, CDIPT, TOMM7, TSNAXIP1, NARS2, RTL9, OR6C65,
OR8H2, RNF181, ATP6V1H, MRAP2, ADAMTS5, SETDB2, CD200R1, NXT2, RNASE11, TPP2, PBX4, BEST3, FLG, PMCH, RHOD, CLEC3A, SUPT16H, LDLRAD4, TASL, TMEM14C, CLNS1A, GTF2H2, ZNF708, RRM2B, BCAS2,
CERK, POTEF, IZUMO1R, PSPC1, RBM39, AKR1C8, GPRC6A, RAD18, ARHGEF5, IKZF3, NR2F2, ADH7, TRIM58, JAM2, OR8B8, PSKH2, PDK3, PUS1, MTG1, ENPP1, GATA6, KLRK1, DEPDC5, ADAMTS19, HADHB,
OARD1, POC5, HOXA10, HOXA10-HOXA9, AARSD1, CLDN14, FRMD4B, SNTB1, FMO1, UBR4, ARHGAP11A, SERPINB6, FAM25G, BNIP3, MAP3K19, GFY, MED12L, PKP4, TAC1, PEX5L, DEFB129, RPS27L, KRTAP6-3, GABRA1, SEC24A,
OR4F3, ING3, TAF11L7, TAF11L6, TAF11L3, TAF11L4, HSPA14, MSANTD7, GALP, PDLIM5, ATF4, ANKFN1, PTPRC, GLMN, LNX2, CT45A5, DNAJC24, CCDC83, DCDC1, GNG11, KRTAP9-9, COQ2, CRNKL1, UBE2W, ZNF396,
RUSF1, TAS2R19, SCN2B, KCNAB1, COX7A2L, GCNT1, SPAM1, SLC9B2, CPAP, EIF2B2, SPMIP1, AMPD1, HNRNPA1L2, LY6S-AS1, LINC02893, ERAP2, APPBP2, PRDM4, ENTPD7, MAB21L1, KRT40, SOS1, SNRNP48, ODAD4, TRMU,
CPSF6, TDP1, FOXP3, AP2B1, FUT3, TCIM, ESM1, NUMB, GDPD5, ESD, LEP, NSMCE2, ZFP91, SEMA3C, NBPF10, DOCK2, SCNN1G, GRB14, RAG1, NLRP10, RNASEL, BCLAF1, ZNF75D, RBM26, RSPO3,
SH3GLB1, ARHGAP11B, ARHGAP11A-SCG5, MEIS2, RIT2, MAP1B, RPS23, FABP6, SLC25A38, CTNNB1, CMC4, BRCC3, RNF150, SYCP2, RNASE9, M6PR, TTPA, H2AP, HPX, HLA-DRB1, BTG1, COL17A1, TNXB, STIL, MAGEB17,
TEX19, ZNF654, ADGRE5, H2AZ2, ACAA1, TAGLN3, VCX3A, DNAAF11, SOX2, TMPRSS13, TMT1A, PCP4L1, PTPN2, MPP2, CDC25C, PTN, TARP, G2E3, RAB19, PIMREG, SMIM31, ERICH3, TLR4, ETS1, MRPS27,
EXOSC3, RMDN2, DNAH6, ZSWIM4, PIGU, TRAPPC8, NSF, WASHC4, SLC38A2, UBASH3A, CTLA4, MGAT4C, GPR83, ABHD14A, SHROOM3, SPAG5, ENO4, ZWILCH, TSHZ1, ZNF688, PPP1R15A, ZNF35, SCRN3, MRPL40, CIRSR,
ANP32A, ZFP30, CIB4, MCRS1, PRPF40B, TIMM9, KIAA0586, PCDHB7, ELMO2, MAP4K3, KRTAP20-4, CHD9NB, KIF18A, ARMH4, ABCB11, RPS6KA6, TTR, RFX3, EPRS1, RAB5C, UGT2B7, BORCS8, HROB, SWT1, TMEM234,
VNN1, OTOR, FAM53A, CDK1, REXO2, LTN1, MUC15, BAX, SPATA6L, PARP11, STX12, PDE6H, PYCARD, FMR1NB, VSTM5, CIART, NKX2-8, TIAL1, EPCAM, NUSAP1, RORA, CASP12, APAF1, IKBIP, DDB2,
MARCHF2, ZNF626, MEIOC, FOSB, SIAE, TUBA1C, BMP6, FAM222B, ERAL1, KIF2A, TRARG1, DEFB114, TSC22D2, PCDHA10, SPMIP4, CRYGS, SCML4, ADGRA3, TRIM25, PROX1, YIPF4, ZNF830, CTNS, SHPK, PXDNL,
GPR15, OR6A2, ZNF236, KIN, ATP5F1C, TMED7-TICAM2, ZNF284, CCR5, COL4A6, COL4A5, COPS8, TAAR2, PPIAL4D, PPIAL4G, PPIAL4H, KCNH7, STX19, TKFC, ATM, HFM1, MYF5, MICU1, LIPK, ROS1, STK17B,
FKBP8, CCDC186, PTPMT1, NDUFS3, GNAT3, DLAT, UGT2A1, CDC50A, XRCC1, FYRD1, BNIP1, USP53, ZNF668, EXOC3L4, BCORL1, CCDC82, CD38, BMP2K, OR2AP1, TSPAN1, MED24, SIL1, NAT10, PCNT, NEK3,
MMS22L, SOX9, HELQ, MRPS18C, SUCO, LRRC63, LETMD1, VLDLR, SRP19, PPFIA2, PIK3CA, TAB1, GPRC5C, MBNL1, SEMA3A, CLVS2, ZNF197, ZNF878, KCNJ6, PARS2, RAD51AP1, ATP10B, LRRK1, FXYD1, LDHAL6B,
OR56B2, CASQ1, PM20D2, BUB1B, ODR4, CDC45, PPIAL4C, DEFB115, FANK1, DHX32, CCNT2, IDO2, PPP2CB, KL, MED31, TEX53, SDHC, CYSTM1, RFPL4B, TIPRL, SPDYA, ANXA13, SLC16A4, OVOL2, CNDP1
